Organism: Homo sapiens
Source: miEAA, NPInter mature

microRNAs (58):
- hsa-miR-124-3p
- hsa-miR-129-2-3p
- hsa-miR-143-3p
- hsa-miR-15b-5p
- hsa-miR-185-3p
- hsa-miR-1914-3p
- hsa-miR-20a-3p
- hsa-miR-2113
- hsa-miR-2115-3p
- hsa-miR-26b-3p
- hsa-miR-27a-3p
- hsa-miR-27b-3p
- hsa-miR-302a-3p
- hsa-miR-302b-3p
- hsa-miR-302c-3p
- hsa-miR-302d-3p
- hsa-miR-302e
- hsa-miR-3065-3p
- hsa-miR-3121-3p
- hsa-miR-3130-3p
- hsa-miR-3163
- hsa-miR-320a-3p
- hsa-miR-320b
- hsa-miR-320c
- hsa-miR-320d
- hsa-miR-320e
- hsa-miR-330-3p
- hsa-miR-335-3p
- hsa-miR-342-3p
- hsa-miR-372-3p
- hsa-miR-373-3p
- hsa-miR-4306
- hsa-miR-4307
- hsa-miR-4325
- hsa-miR-4770
- hsa-miR-495-3p
- hsa-miR-501-3p
- hsa-miR-502-5p
- hsa-miR-513a-3p
- hsa-miR-519a-3p
- hsa-miR-519b-3p
- hsa-miR-519c-3p
- hsa-miR-520a-3p
- hsa-miR-520b-3p
- hsa-miR-520c-3p
- hsa-miR-520d-3p
- hsa-miR-520e-3p
- hsa-miR-520f-3p
- hsa-miR-548c-3p
- hsa-miR-590-3p
- hsa-miR-599
- hsa-miR-600
- hsa-miR-6088
- hsa-miR-615-3p
- hsa-miR-636
- hsa-miR-655-3p
- hsa-miR-6835-3p
- hsa-miR-873-5p

microRNA set: VPS35
